Organism: Danio rerio
Source: Gene Ontology annotations
Aspect: biological process
Evidence codes: IEA electronic annotation

Genes annotated directly (1):
- dusp10 (dual specificity phosphatase 10): involved in, IEA

Further genes annotated to more specific terms (160):
add1, adnpa, adnpb, alcama, alk, ambra1a, ambra1b, ascl1a, ascl1b, asxl1, atg13, atoh7, atp2a2a, bbs2, bcl6aa, brca2, brd4, btbd6a, caprin2, carm1, cdh2, cdk9, cebp1, chd7, chodl,
csf1ra, csf1rb, csf3a, ctbp2a, cxcr5, cyria, ddx46, dhrs12la, dicer1, dip2ba, dmbx1a, dmbx1b, dnm1a, dscamb, elavl3, epha4a, epha4b, epoa, ewsr1a, ezh2, fbxo22, fbxw7, fgf19, fgf3, flnca,
fxr1, gata3, gli1, gper1, gpr137ba, gpr65, hdac1, helt, her11, her4.3, her4.4, her8.2, her8a, hey1, hey2, heyl, igf3, inha, irf2bp2b, irf4a, irf7, jupa, kat2a, kdm1a, klf1,
l1cama, l1camb, lef1, lmx1bb, loxl3a, loxl3b, med12, med14, med23, metrn, mettl3, mmachc, mpv17, mturn, mxra5a, myb, myf6, mymk, mymx, myod1, ndrg1b, nelfa, neurl1aa, neurl1ab, neurod4,
neurod6a, neurog1, nfam1, nfe2, nipblb, notch1a, nsmfb, numbl, obsl1b, opa1, oxr1a, p4htmb, phf6, pithd1, plxnb1a, plxnb3, plxnc1, pnx, polr3b, pomt1, prtga, ptpn6, qki2, qkia, rbm15,
reck, rest, rflnb, rnf2, runx1, scfd1, sgcd, sh3rf1, shtn1, sirt1, sirt2, slit3, smad2, smyd5, spast, spi1a, spi1b, stac3, stat3, stat5a, swap70b, tanc2b, tdrd6a, tenm4, tmem178a,
tmem64, tncb, tp53, washc5, ythdf2, zar1, zbtb16a, zmiz1a, znf16l, znf335

GO term: regulation of cell development
Any process that modulates the rate, frequency or extent of the progression of the cell over time, from its formation to the mature structure. Cell development does not include the steps involved in committing a cell to a specific fate.
Identifier: GO:0060284
Parent terms: is a regulation of cell differentiation
Regulates: regulates cell development
Child terms with annotated genes: positive regulation of cell development (50); negative regulation of cell development (25); regulation of eye photoreceptor cell development (3); regulation of skeletal muscle fiber development (14); regulation of neurogenesis (73); regulation of cardiac muscle fiber development (1); regulation of chondrocyte development (4); regulation of establishment of blood-brain barrier (1); regulation of endothelial cell development (1); regulation of cell maturation (4); regulation of hemopoiesis (52); regulation of cerebellar neuron development (1); regulation of cardiac myofibril assembly (2); regulation of oogenesis (6)
